Organism: Homo sapiens
Source: miEAA, NPInter mature

microRNAs (8):
- hsa-miR-130a-3p
- hsa-miR-155-3p
- hsa-miR-214-5p
- hsa-miR-23a-3p
- hsa-miR-23b-3p
- hsa-miR-23c
- hsa-miR-370-3p
- hsa-miR-490-3p

microRNA set: ADCY10P1
